Gene set: peroxisomal disease
Species: Homo sapiens
Database: Harmonizome dataset DISEASES Text-mining Gene-Disease Association Evidence Scores
Description: An inherited metabolic disorder that involves peroxisome malfunction. (Human Disease Ontology, DOID_906)
Set type: disease
Association: gene-disease associations from automated text-mining of biomedical literature
Measurement: association by text-mining

Genes (155):
MVK, GNPAT, PEX1, SLC25A17, PEX2, PEX6, PEX12, PEX16, HSD17B4, PEX13, ABCD1, PEX26, PEX3, CAT, ABCD3, ACAA1, PEX14, ACOX1, PEX10, PIPOX, ABCD2, PHYH, PEX5, ELOVL1, ACOX3,
SCP2, KLHL13, TYSND1, AGXT, PMVK, EHHADH, CCDC62, AMACR, PEX7, DAO, FRRS1L, HACL1, PGAM5, PEX19, ACOX2, IL1RN, ABCD4, ACAA2, AGPS, SH3BP4, SRPK3, SSR4, PLXNB3, ACADSB, GSTK1,
RAB28, IDI1, NLRP12, HMGCR, DNAH8, GPD1, DDO, MID1, ACADL, CARD17P, MSMO1, SAR1B, SLC27A2, UGT8, CARD14, BCAP31, FKTN, EBP, IL1B, SLC27A4, RAC3, GPD2, RAC1, ACADM, CYP27A1,
AKR1D1, PDE6D, CERK, TRIM37, IDH3G, PDZD4, MVD, PAFAH1B1, TPR, PAPSS1, NLRP3, SREBF2, MFF, TMEM245, CHRM1, FDFT1, TPH2, HSD17B1P1, SOD2, TNFRSF1A, DCLK1, GCDH, DBI, DPAGT1, MEFV,
ACAT1, MYO5A, PSTPIP1, SUOX, MARCHF7, TALDO1, ASL, ACADVL, NES, ETFA, FLOT1, ABCB6, DCX, AIPL1, SLC25A20, EN1, ITPR3, BBOX1, SEC23B, RBFOX3, FFAR1, MARCKS, GALK1, ATP1A2, SNCB,
DECR1, TSKU, PPIF, GPX5, GREM2, GPX4, SPAST, GPX1, ASPA, GNE, RPS19, CHM, NOD2, BBS2, ATG7, HMGA1, SELENOS, SAA2, RPGR, GHR, HSD3B1, DDC, APOC3, GSS, PAH,
GALNS, UGCG, FDPS, SRI, PER3
